RNA polymerase II CTD heptapeptide repeat phosphatase activity
Nakaseomyces glabratus CBS 138, Gene Ontology annotations

Catalysis of the reaction: RNA polymerase II large subunit CTD heptapeptide repeat--phospho-L-serine/threonine (consensus YSPTSPS) + H2O = RNA polymerase II large subunit + phosphate.

Identifier: GO:0008420
Synonyms: CTD phosphatase activity; RNA polymerase II carboxy-terminal domain phosphatase activity
Parent terms: is a protein serine/threonine phosphatase activity; is a RNA polymerase II CTD heptapeptide repeat modifying activity
Aspect: molecular function
Evidence codes: IEA electronic annotation

Genes annotated directly (1):
- CAGL0M02959g: enables, IEA
